Acute myeloblastic leukemia type 3
Homo sapiens, Enrichr library Rare Diseases AutoRIF Gene Lists

Set type: genes associated with a disease
Resource: https://amp.pharm.mssm.edu/geneshot/

Genes (111):
- CDKN1A (cyclin dependent kinase inhibitor 1A)
- SRC (SRC proto-oncogene, non-receptor tyrosine kinase)
- CD36 (CD36 molecule (CD36 blood group))
- HLA-A (major histocompatibility complex, class I, A)
- TP53 (tumor protein p53)
- CR2 (complement C3d receptor 2)
- VDR (vitamin D receptor)
- ABCB1 (ATP binding cassette subfamily B member 1)
- ERG (ETS transcription factor ERG)
- TF (transferrin)
- DNMT3A (DNA methyltransferase 3 alpha)
- MYB (MYB proto-oncogene, transcription factor)
- ICAM1 (intercellular adhesion molecule 1)
- PTPN11 (protein tyrosine phosphatase non-receptor type 11)
- NPM1 (nucleophosmin 1)
- FLT3 (fms related receptor tyrosine kinase 3)
- IGF1R (insulin like growth factor 1 receptor)
- FGFR1 (fibroblast growth factor receptor 1)
- DEK (DEK proto-oncogene)
- CD2 (CD2 molecule)
- MPL (MPL proto-oncogene, thrombopoietin receptor)
- CSF3R (colony stimulating factor 3 receptor)
- ABL1 (ABL proto-oncogene 1, non-receptor tyrosine kinase)
- TG (thyroglobulin)
- FAS (Fas cell surface death receptor)
- CD5 (CD5 molecule)
- WT1 (WT1 transcription factor)
- TTPA (alpha tocopherol transfer protein)
- CR1 (complement C3b/C4b receptor 1 (Knops blood group))
- CBFB (core-binding factor subunit beta)
- CDKN1B (cyclin dependent kinase inhibitor 1B)
- IDH1 (isocitrate dehydrogenase (NADP(+)) 1)
- MECOM (MDS1 and EVI1 complex locus)
- PGP (phosphoglycolate phosphatase)
- PML (PML nuclear body scaffold)
- GALE (UDP-galactose-4-epimerase)
- KRAS (KRas proto-oncogene, GTPase)
- MDM2 (MDM2 proto-oncogene)
- CASP3 (caspase 3)
- CD7 (CD7 molecule)
- TERT (telomerase reverse transcriptase)
- CD34 (CD34 molecule)
- EPO (erythropoietin)
- CA2 (carbonic anhydrase 2)
- HPRT1 (hypoxanthine phosphoribosyltransferase 1)
- C3 (complement C3)
- GRB2 (growth factor receptor bound protein 2)
- ABCG2 (ATP binding cassette subfamily G member 2 (JR blood group))
- GAN (gigaxonin)
- STAT3 (signal transducer and activator of transcription 3)
- CD22 (CD22 molecule)
- MEIS1 (Meis homeobox 1)
- TOP2A (DNA topoisomerase II alpha)
- FOS (Fos proto-oncogene, AP-1 transcription factor subunit)
- ASXL1 (ASXL transcriptional regulator 1)
- KIT (KIT proto-oncogene, receptor tyrosine kinase)
- HOXA9 (homeobox A9)
- CD4 (CD4 molecule)
- PI3 (peptidase inhibitor 3)
- RARA (retinoic acid receptor alpha)
- MYC (MYC proto-oncogene, bHLH transcription factor)
- MPO (myeloperoxidase)
- BCR (BCR activator of RhoGEF and GTPase)
- RUNX1T1 (RUNX1 partner transcriptional co-repressor 1)
- MYH11 (myosin heavy chain 11)
- CD14 (CD14 molecule)
- BIRC5 (baculoviral IAP repeat containing 5)
- HRAS (HRas proto-oncogene, GTPase)
- MMUT (methylmalonyl-CoA mutase)
- TNF (tumor necrosis factor)
- BCL2L1 (BCL2 like 1)
- TET2 (tet methylcytosine dioxygenase 2)
- CEBPA (CCAAT enhancer binding protein alpha)
- JAK2 (Janus kinase 2)
- ETV6 (ETS variant transcription factor 6)
- PTPN6 (protein tyrosine phosphatase non-receptor type 6)
- BAALC (BAALC binder of MAP3K1 and KLF4)
- RUNX1 (RUNX family transcription factor 1)
- PLAUR (plasminogen activator, urokinase receptor)
- IL3 (interleukin 3)
- NF1 (neurofibromin 1)
- NRM (nurim)
- IDH2 (isocitrate dehydrogenase (NADP(+)) 2)
- CD86 (CD86 molecule)
- REN (renin)
- SYK (spleen associated tyrosine kinase)
- PTS (6-pyruvoyltetrahydropterin synthase)
- TOP1 (DNA topoisomerase I)
- CD33 (CD33 molecule)
- MTOR (mechanistic target of rapamycin kinase)
- LYN (LYN proto-oncogene, Src family tyrosine kinase)
- NRAS (NRAS proto-oncogene, GTPase)
- MN1 (MN1 proto-oncogene, transcriptional regulator)
- CD80 (CD80 molecule)
- CASP8 (caspase 8)
- NUP98 (nucleoporin 98 and 96 precursor)
- CD19 (CD19 molecule)
- PDGFRB (platelet derived growth factor receptor beta)
- CD38 (CD38 molecule)
- EFS (embryonal Fyn-associated substrate)
- BAX (BCL2 associated X, apoptosis regulator)
- INS (insulin)
- GATA1 (GATA binding protein 1)
- BCL2 (BCL2 apoptosis regulator)
- SCT (secretin)
- PTGS2 (prostaglandin-endoperoxide synthase 2)
- BAD (BCL2 associated agonist of cell death)
- MCL1 (MCL1 apoptosis regulator, BCL2 family member)
- CBL (Cbl proto-oncogene)
- ARHGEF1 (Rho guanine nucleotide exchange factor 1)
- F3 (coagulation factor III, tissue factor)
